# Estrogen-dependent gene expression

Organism: Homo sapiens
Source: miEAA, miRPathDB Reactome mature

microRNAs (121):
hsa-miR-21-5p, hsa-miR-138-5p, hsa-miR-615-3p, hsa-miR-149-5p, hsa-miR-6841-3p, hsa-miR-34b-5p, hsa-miR-101-3p, hsa-miR-3654, hsa-miR-4507, hsa-miR-6508-5p, hsa-miR-196b-5p, hsa-miR-193b-3p, hsa-miR-8080, hsa-miR-139-5p, hsa-miR-628-3p, hsa-miR-6885-3p, hsa-miR-1293, hsa-miR-1911-5p, hsa-miR-92b-5p, hsa-miR-378a-3p, hsa-miR-543, hsa-miR-194-5p, hsa-miR-449a, hsa-miR-652-3p, hsa-miR-324-3p,
hsa-miR-184, hsa-miR-146a-3p, hsa-miR-93-5p, hsa-miR-760, hsa-miR-5693, hsa-miR-221-3p, hsa-miR-19a-3p, hsa-miR-8067, hsa-miR-8078, hsa-let-7b-5p, hsa-miR-34a-5p, hsa-miR-744-5p, hsa-miR-6748-5p, hsa-miR-185-5p, hsa-miR-126-3p, hsa-miR-382-3p, hsa-miR-448, hsa-miR-17-5p, hsa-miR-6839-3p, hsa-miR-6750-5p, hsa-miR-34c-5p, hsa-miR-8074, hsa-miR-330-3p, hsa-miR-100-5p, hsa-miR-4641,
hsa-miR-6802-5p, hsa-miR-429, hsa-miR-451a, hsa-miR-1297, hsa-miR-31-5p, hsa-miR-6766-5p, hsa-miR-224-5p, hsa-miR-6757-5p, hsa-miR-1238-5p, hsa-miR-454-3p, hsa-miR-4766-5p, hsa-miR-33a-5p, hsa-miR-892b, hsa-miR-4758-5p, hsa-miR-299-5p, hsa-miR-574-3p, hsa-miR-491-3p, hsa-miR-200b-3p, hsa-miR-29b-3p, hsa-miR-152-3p, hsa-miR-2277-5p, hsa-miR-212-3p, hsa-miR-186-5p, hsa-miR-1915-5p, hsa-miR-219a-1-3p,
hsa-miR-26a-5p, hsa-miR-2115-5p, hsa-miR-92a-3p, hsa-let-7a-5p, hsa-miR-144-5p, hsa-miR-15b-5p, hsa-miR-3935, hsa-miR-497-5p, hsa-miR-6756-5p, hsa-let-7d-5p, hsa-miR-203a-5p, hsa-miR-629-5p, hsa-miR-3940-5p, hsa-miR-18a-5p, hsa-miR-30c-5p, hsa-miR-1276, hsa-miR-6745, hsa-miR-16-5p, hsa-miR-181b-5p, hsa-miR-15a-5p, hsa-miR-200c-3p, hsa-miR-148a-3p, hsa-miR-126-5p, hsa-miR-4776-5p, hsa-miR-4643,
hsa-miR-98-5p, hsa-miR-6859-3p, hsa-miR-219a-2-3p, hsa-miR-376c-3p, hsa-miR-4509, hsa-miR-363-5p, hsa-miR-6782-3p, hsa-miR-195-5p, hsa-miR-5004-3p, hsa-miR-4312, hsa-miR-424-5p, hsa-miR-4465, hsa-miR-4483, hsa-miR-6793-5p, hsa-miR-503-5p, hsa-miR-6822-5p, hsa-miR-8057, hsa-miR-4795-3p, hsa-miR-92a-1-5p, hsa-miR-6822-3p, hsa-miR-17-3p
